phenylalanine transport
Sus scrofa, Gene Ontology annotations

The directed movement of phenylalanine, 2-amino-3-phenylpropanoic acid, into, out of or within a cell, or between cells, by means of some agent such as a transporter or pore.

Identifier: GO:0015823
Parent terms: is a carboxylic acid transport; is a nitrogen compound transport
Aspect: biological process
Evidence codes: IEA electronic annotation

Genes annotated directly (2):
- SLC16A10 (solute carrier family 16 member 10): involved in, IEA
- SLCO3A1 (solute carrier organic anion transporter family member 3A1): involved in, IEA
